Organism: Mus musculus
Source: MSigDB 2026.2.Mm, Mammalian Phenotype Ontology

Members (74):
Elovl5, Elavl1, Gspt2, Cep126, Rpl24, Chrm3, Tspyl5, Adam32, Ptcd3, Chrna3, Arr3, Top3a, Amotl2, Efna4, Enpp5, Dnaaf4, Pou4f2, Vopp1, Usp31, Orc6, Grm6, Stim2, Ap1s2, Ntrk2, Ric8a,
Fzd4, Mfsd8, Hpse2, Smoc1, Glyr1, Fgf7, Mtmr3, Myo10, Arap3, Ssbp2, Slc6a6, Ints10, Pank2, Eef1akmt2, Myo7a, Tmem222, Tyw1, Msn, Opn4, Ntaq1, Nmnat1, Kif5a, Pde6b, Csnk1g2, Zbtb43,
Pex6, Ash1l, Ncald, Snrnp200, Lbr, Phox2b, Trpm1, Rab18, Eif3d, Lpcat1, Aars2, Plxna4, Mitf, Cog7, Hsbp1l1, Foxe3, Ciroz, Sema3e, Eva1c, Nsun5, Fgf10, Lhfpl2, Mrpl22, Maf

Gene list: MP_ABNORMAL_PUPILLARY_REFLEX
alterations or failure of the pupil to change in diameter as a reflex response to any stimulus
Exact source: MP:0002638
